Organism: Homo sapiens
Source: miEAA, MNDR precursor

microRNAs (12):
- hsa-mir-1184-1
- hsa-mir-124-2
- hsa-mir-124-3
- hsa-mir-151a
- hsa-mir-1972-1
- hsa-mir-203a
- hsa-mir-371a
- hsa-mir-451a
- hsa-mir-486-1
- hsa-mir-509-1
- hsa-mir-663a
- hsa-mir-664a

microRNA set: Acquired Immunodeficiency Syndrome
